# regulation of rRNA processing

Organism: Sus scrofa
Source: Gene Ontology annotations
Aspect: biological process
Evidence codes: IEA electronic annotation

Any process that modulates the frequency, rate or extent of rRNA processing.

Genes annotated directly (3):
- METTL18 (methyltransferase 18, RPL3 N3(tau)-histidine): involved in, IEA
- USP36 (ubiquitin specific peptidase 36): involved in, IEA
- YTHDF2 (YTH N6-methyladenosine RNA binding protein F2): involved in, IEA

Further genes annotated to more specific terms (8):
BUD23 HEATR1 KAT2B RIOK1 TRMT112 UTP15 WDR43 WDR75

Identifier: GO:2000232
Parent terms: is a regulation of gene expression; is a regulation of RNA metabolic process
Regulates: regulates rRNA processing
Child terms with annotated genes: negative regulation of rRNA processing (1); positive regulation of rRNA processing (7)
